Organism: Homo sapiens
Source: MSigDB C2, Enrichment Map gene sets

Genes (5):
CD44 ITGAM PECAM1 SELE SELL

Pathway: BIOCARTA_NEUTROPHIL_PATHWAY
